Organism: Mus musculus
Source: Alliance of Genome Resources curated wild-type expression
Aspect: anatomical structure

Genes expressed here (10):
- Atoh1 (atonal bHLH transcription factor 1): (TS24, knock-in reporter) PMID:16202707
- Gad1 (glutamate decarboxylase 1): (TS28, immunohistochemistry) PMID:28912684
- Igsf21 (immunoglobulin superfamily, member 21): (TS28, knock-in reporter) PMID:28864826
- Irx3 (Iroquois related homeobox 3): (TS28, immunohistochemistry) PMID:35935334
- Klc3 (kinesin light chain 3): (TS28, immunohistochemistry) PMID:21592321
- Map2 (microtubule-associated protein 2): (TS28, immunohistochemistry) PMID:28912684
- Stx12 (syntaxin 12): (TS26, immunohistochemistry) PMID:12172780; (TS28, immunohistochemistry) PMID:12172780
- Sv2a (synaptic vesicle glycoprotein 2a): (TS26, immunohistochemistry) PMID:23937191; (TS28, immunohistochemistry) PMID:23937191; 1 more
- Tbr1 (T-box brain transcription factor 1): (TS24, RNA in situ) PMID:24405572; (TS28, immunohistochemistry) PMID:35935334
- Tfap2a (transcription factor AP-2, alpha): (TS28, immunohistochemistry) PMID:28912684

Structure: fastigial nucleus
Identifier: EMAPA:36870
Parent terms: is a deep cerebellar nucleus
